myofibrillar myopathy 4
Homo sapiens, Alliance of Genome Resources disease annotations

A myofibrillar myopathy that has material basis in heterozygous mutation in the ZASP gene on chromosome 10.

Identifier: DOID:0080095
Synonyms: MARKESBERY-GRIGGS DISTAL MYOPATHY; MFM4; zaspopathy
Parent terms: is a autosomal dominant disease; is a myofibrillar myopathy
Evidence codes: IAGP association of genotype and phenotype; IEA electronic annotation

Associated genes (3):
- LDB3 (LIM domain binding 3): implicated, IAGP | implicated via orthology, IEA based on Zasp52 (Dme)
- PDLIM5 (PDZ and LIM domain 5): implicated via orthology, IEA based on Zasp52 (Dme)
- PDLIM7 (PDZ and LIM domain 7): implicated via orthology, IEA based on Zasp52 (Dme)
